Enlarged vestibular aqueduct syndrome
Homo sapiens, Enrichr library Rare Diseases GeneRIF ARCHS4 Predictions

Set type: genes associated with a disease
Resource: https://www.ncbi.nlm.nih.gov/gene/about-generif

Genes (200):
SPRR2G, LORICRIN, FERMT1, CDSN, LCE1F, PLCH2, KRT6C, ALOX12B, CALML3, WFDC12, PTHLH, SERPINB12, ASPRV1, TNS4, LY6G6C, EHF, HR, LYPD3, SPRR1A, KRT5, KRT6A, MICALL1, ALDH3B2, SPRR2A, KRT10,
SBSN, PRSS22, SFN, GJB5, CERS3, EPS8L1, KLK10, KRT1, RHOD, DSC2, PGLYRP3, SACK1B, AHNAK2, FAT2, MMP10, SLURP1, KRT15, ANXA8L1, KPLCE, EPN3, S100A7A, LY6D, LAD1, CASP14, KRTDAP,
DUSP7, CDH1, PLA2G4E, SPRR2F, PERP, GJB3, RAB25, WFDC5, TGM3, ALS2CL, TINAGL1, NCCRP1, DSP, DSG1, PKP3, LCE2B, PROM2, LAMC2, SERINC2, TRIM29, IL36G, ZNF750, DMKN, CAPNS2, CELSR2,
CRYBG2, LAMB3, KRT17, RHCG, GJB2, CTC-518B2.8, SACK1G, KLK7, IL20RB, CDH3, DDR1, KCTD11, CWH43, ARHGEF4, S100A7, CNFN, BPIFC, DSC1, LCE1C, CBLC, IRF6, JAG2, SDC1, PPP1R13L, SERPINB13,
A2ML1, ANXA8, PI3, DSG3, SPRR2E, ADGRF4, RIPK4, LCE2D, KPRP, COL17A1, PKP1, LGALS7, FLG, FOXE1, HAS3, SERPINB4, CDC42BPG, MINK1, F3, SACK1H, LCE2C, TMPRSS11D, GJB4, IRX4, NHSL3,
DEFB4A, C1orf116, LAMA3, CALML5, GIPC1, SPRR2D, RP1-20N18.10, IFFO2, AQP3, S100A14, KLK5, TPO, CLDN1, KRT6B, CNOT12, KRT16, DSC3, KRT14, GPR87, SULT2B1, TP63, FGFBP1, ALOXE3, SPRR1B, SACK1C,
KRT16P3, KLK8, IVL, PNLIPRP3, BNC1, LCE1B, RARG, ITGB6, DEFB4B, IL36RN, PLA2G2F, SERPINB5, JUP, NECTIN1, FLG2, SEC14L2, FOXN1, CEP170B, KRT75, LGALS7B, TGM1, ARHGEF37, GJB6, SEMA3F, LCE1A,
KLF5, LCE2A, C22orf23, PPL, ITGB4, PRNP, LCE6A, SPRR2B, NDRG1, TACSTD2, LCE3D, SCEL, ITGA6, PGLYRP4, ESRP2, DUOXA1, CLCA2, LCE1E, CLTB, ABCA12, GRHL3, KLK13, EVPL, SPINK5, CSTA
